Compounds and their targets, Probes & Drugs
Organism: Homo sapiens
Each line gives the genes, then the name.

ESR2 (biochemical pActivity 6.4); ESR1 (biochemical pActivity 8.02) -> PD081743
ESR2 (biochemical pActivity 6.44); ESR1 (biochemical pActivity 8.66) -> PD082381
ESR2 (biochemical pActivity 6.49) -> PD181401
ESR2 (biochemical pActivity 6.49); ESR1 (biochemical pActivity 7.68) -> PD083179
ESR2 (biochemical pActivity 6.51); CYP19A1 (biochemical pActivity 4.6); ESR1 (biochemical pActivity 10.22; cellular pActivity 8.74) -> PD181966
ESR2 (biochemical pActivity 6.55; cellular pActivity 6.64); ESR1 (biochemical pActivity 7.98; cellular pActivity 7.92) -> PD134608
ESR2 (biochemical pActivity 6.57); ESR1 (biochemical pActivity 6.77) -> PD217371
ESR2 (biochemical pActivity 6.57); ESR1 (biochemical pActivity 8.7) -> PD085429
ESR2 (biochemical pActivity 6.58); ESR1 (biochemical pActivity 8.11) -> PD083907
ESR2 (biochemical pActivity 6.59); ESR1 (biochemical pActivity 5.52) -> PD180823
ESR2 (biochemical pActivity 6.59); ESR1 (biochemical pActivity 8.64) -> PD084680
ESR2 (biochemical pActivity 6.59); ESR1 (biochemical pActivity 8.7) -> PD080913
ESR2 (biochemical pActivity 6.5; cellular pActivity 6.5); ESR1 (biochemical pActivity 7.5) -> PD084514
ESR2 (biochemical pActivity 6.61); ESR1 (biochemical pActivity 6.3) -> PD183263
ESR2 (biochemical pActivity 6.62); ESR1 (biochemical pActivity 5.28) -> PD179828
ESR2 (biochemical pActivity 6.62); ESR1 (biochemical pActivity 7.6; cellular pActivity 7.16) -> ZK-119010
ESR2 (biochemical pActivity 6.66; cellular pActivity 7.65); ESR1 (biochemical pActivity 7.82; cellular pActivity 7.94) -> PD082967
ESR2 (biochemical pActivity 6.73); ESR1 (biochemical pActivity 8.36) -> PD085105
ESR2 (biochemical pActivity 6.74); ESR1 (biochemical pActivity 5.63) -> PD180989
ESR2 (biochemical pActivity 6.77); ESR1 (biochemical pActivity 8.07; cellular pActivity 8.52) -> PD083416
ESR2 (biochemical pActivity 6.79); ESR1 (biochemical pActivity 8.44) -> PD084220
ESR2 (biochemical pActivity 6.79); ESR1 (biochemical pActivity 8.52) -> PD084171
ESR2 (biochemical pActivity 6.81); ESR1 (biochemical pActivity 8.38) -> PD081145
ESR2 (biochemical pActivity 6.94); ESR1 (biochemical pActivity 8.77) -> PD083534
ESR2 (biochemical pActivity 6.94; cellular pActivity 6.8); ESR1 (biochemical pActivity 8.4; cellular pActivity 8.27) -> PD081376
ESR2 (biochemical pActivity 6.95); ESR1 (biochemical pActivity 6.36) -> PD183340
ESR2 (biochemical pActivity 6.98); ESR1 (biochemical pActivity 5.62) -> PD181658
ESR2 (biochemical pActivity 6.99; cellular pActivity 5.09); ESR1 (biochemical pActivity 7.09; cellular pActivity 5.43); HDAC6 (biochemical pActivity 7.15) -> PD081386
ESR2 (biochemical pActivity 7.0); ESR1 (biochemical pActivity 8.24; cellular pActivity 6.52) -> JNJ-26529126
ESR2 (biochemical pActivity 7.01); ESR1 (biochemical pActivity 6.42) -> PD183342
ESR2 (biochemical pActivity 7.03) -> PD181402
ESR2 (biochemical pActivity 7.03); ESR1 (biochemical pActivity 9.0) -> PD005273
ESR2 (biochemical pActivity 7.05); ESR1 (biochemical pActivity 6.23) -> PD181409
ESR2 (biochemical pActivity 7.06); ESR1 (biochemical pActivity 5.34) -> PD181959
ESR2 (biochemical pActivity 7.06); ESR1 (biochemical pActivity 8.4) -> PD083974
ESR2 (biochemical pActivity 7.07); ESR1 (biochemical pActivity 9.1) -> PD083113
ESR2 (biochemical pActivity 7.09); ESR1 (biochemical pActivity 8.77) -> PD082087
ESR2 (biochemical pActivity 7.1); ESR1 (biochemical pActivity 6.3) -> PD183085
ESR2 (biochemical pActivity 7.12); ESR1 (biochemical pActivity 6.13) -> PD179952
ESR2 (biochemical pActivity 7.13); ESR1 (biochemical pActivity 5.99) -> PD181918
